Organism: Caenorhabditis elegans
Source: WormEnrichr library PPI Hubs BioGRID 2018
Set type: interaction partners of the named gene

Genes (49):
- abi-1 (SH3 domain-containing protein)
- abl-1 (F-actin binding domain-containing protein;Tyrosine-protein kinase;Tyrosine-protein kinase abl-1)
- azin-1 (AntiZyme INhibitor;Antizyme inhibitor 1;BRCA1)
- brp-1 (uncharacterized protein)
- C02F12.8 (uncharacterized protein)
- C09G1.4 (uncharacterized protein)
- C16B8.3 (Annexin A7)
- C26G2.2 (Hyphal_reg_CWP domain-containing protein)
- C39D10.7 (Chitin-binding type-2 domain-containing protein)
- ccep-135 (uncharacterized protein)
- cfim-2 (Cleavage and polyadenylation specificity factor subunit 6;RRM domain-containing protein)
- edc-4 (FHA domain-containing protein)
- F57G12.2 (C2H2-type domain-containing protein;Spt4 domain-containing protein)
- gei-18 (GEX Interacting protein)
- gld-3 (Defective in germ line development protein 3)
- hgrs-1 (Hepatocyte growth factor-regulated tyrosine kinase substrate)
- inso-1 (BTB domain-containing protein)
- kin-10 (Casein kinase II subunit beta)
- let-92 (Serine/threonine-protein phosphatase 2A catalytic subunit)
- lin-66 (GATA-type domain-containing protein)
- lst-1 (Lateral signaling target 1 protein)
- magu-1 (MAGUK family)
- mdt-15 (Mediator of RNA polymerase II transcription subunit 15)
- meg-2 (Protein meg-2)
- mel-28 (Protein mel-28)
- msp-142 (Major sperm protein 19/31/40/45/50/51/53/59/61/65/81/113/142)
- ndub-10 (NADH dehydrogenase)
- nhr-111 (Nuclear hormone receptor family member nhr-111)
- nhr-13 (Nuclear hormone receptor family member nhr-13)
- npp-9 (Nuclear Pore complex Protein)
- ntl-2.2 (NOT2/NOT3/NOT5 C-terminal domain-containing protein)
- pal-1 (Homeobox protein pal-1)
- pqn-59 (Prion-like (glutamine/asparagine-rich) domain bearing protein pqn-59)
- pygo-1 (BZIP domain-containing protein;SH3 domain-containing protein)
- R02F2.5 (Prion-like-(Q/N-rich)-domain-bearing protein)
- rad-54.L2 (Helicase ARIP4;Helicase ATP-binding domain-containing protein)
- rpl-7A (Large ribosomal subunit protein eL8)
- scrm-1 (Phospholipid scramblase)
- scrm-2 (Phospholipid scramblase)
- sorb-1 (SH3 domain-containing protein;Sorbin and SH3 domain-containing protein 1 homolog)
- sqst-2 (ZZ-type domain-containing protein)
- T04C9.1 (Rho GTPase-activating protein 26;SH3 domain-containing protein)
- T06G6.3 (Coiled-coil domain-containing protein 146)
- tam-1 (RING-type domain-containing protein)
- unc-98 (Zinc finger protein unc-98)
- uso-1 (Uso1_p115_head domain-containing protein)
- wwp-1 (E3 ubiquitin-protein ligase wwp-1)
- Y119C1A.1 (RanBP2-type domain-containing protein)
- ZK121.2 (R3H domain-containing protein)

Set: vab-3
